Organism: Homo sapiens
Source: Alliance of Genome Resources disease annotations
Evidence codes: IAGP association of genotype and phenotype

Associated genes (1):
- FMR1 (fragile X messenger ribonucleoprotein 1): implicated, IAGP

Disease: primary ovarian insufficiency 1
A primary ovarian insufficiency that has material basis in premutations in the FMR1 gene on chromosome Xq27.3, within a region defined as POF1 (Xq26-q28).
Identifier: DOID:0080857
Synonyms: FMR1-related primary ovarian insufficiency; fragile X-associated primary ovarian insufficiency; Fragile X Premature Ovarian Failure; POF1; premature ovarian failure 1
Parent terms: is a X-linked monogenic disease; is a primary ovarian insufficiency
